# gap junction channel activity involved in cell communication by electrical coupling (GO:1903763)

Organism: Mus musculus
Source: miEAA, GO Annotations indirect mature

microRNAs (10):
mmu-miR-30e-5p, mmu-miR-206-3p, mmu-miR-7b-5p, mmu-miR-425-5p, mmu-miR-181a-5p, mmu-miR-19b-3p, mmu-miR-222-3p, mmu-miR-1a-3p, mmu-miR-325-3p, mmu-miR-324-3p
